# acute kidney tubular necrosis

Organism: Mus musculus
Source: Rat Genome Database disease ontology annotations
Evidence codes: IEP expression pattern; IMP mutant phenotype; ISO sequence orthology

An acute kidney failure that is characterized by necrosis of epithelial tubule cells.

Genes annotated directly (12):
- Tek (TEK receptor tyrosine kinase): ISO PMID:16284088
- Fabp1 (fatty acid binding protein 1, liver): ISO from CTD PMID:18368030
- Ak4 (adenylate kinase 4): ISO PMID:21152904
- Havcr1 (hepatitis A virus cellular receptor 1): ISO PMID:12081583
- Bmp7 (bone morphogenetic protein 7): ISO PMID:16284088
- Ciita (class II transactivator): IEP PMID:9422398
- Ppara (peroxisome proliferator activated receptor alpha): ISO from CTD PMID:19834340
- Cct7 (chaperonin containing TCP1 subunit 7): ISO from CTD PMID:31825490
- Nog (noggin): ISO PMID:16284088
- Pomc (pro-opiomelanocortin-alpha): ISO from CTD PMID:4358912
- Sod2 (superoxide dismutase 2, mitochondrial): ISO from CTD PMID:19917352
- Gsr (glutathione reductase): IMP PMID:17078987; ISO PMID:12885594

Identifier: DOID:12556
Synonyms: acute renal failure with lesion of tubular necrosis; acute renal failure with tubular necrosis; acute tubular necrosis; acute tubule necrosis; ATN - acute tubular necrosis; Lower Nephron Nephroses
Parent terms: is a acute kidney failure
